histone H3S10 kinase activity
Sus scrofa, Gene Ontology annotations

Catalysis of the reaction: histone H3-serine (position 10) + ATP = histone H3-phosphoserine (position 10) + ADP. This reaction is the addition of a phosphate group to the serine residue at position 10 of histone H3.

Identifier: GO:0035175
Synonyms: histone kinase activity (H3-S10 specific); histone serine kinase activity (H3-S10 specific); histone-serine kinase activity (H3-S10 specific)
Parent terms: is a protein serine/threonine kinase activity; is a histone H3 kinase activity
Aspect: molecular function
Evidence codes: IEA electronic annotation

Genes annotated directly (2):
- RPS6KA4 (ribosomal protein S6 kinase A4): enables, IEA
- RPS6KA5 (ribosomal protein S6 kinase A5): enables, IEA
